abnormal optic fissure closure
Mus musculus, Mouse Genome Informatics, Mammalian Phenotype annotations of single-gene genotypes

failure to initiate and/or complete closure of the transient gap in the ventral margin of the developing optic cup; fusion of the optic fissure begins with apposition of the inferior lips of the ventral-most optic cup and continues anteriorly toward its rim and posteriorly along the optic stalk; failure or late closure of the optic fissure prevents the establishment of normal fetal intraocular pressure and can result in microphthalmia associataed with colobomas

Identifier: MP:0012535
Synonyms: abnormal choroid fissure closure; abnormal choroidal fissure closure; abnormal embryonic fissure closure; abnormal fetal fissure closure; abnormal foetal fissure closure; abnormal retinal fissure closure
Parent terms: is a abnormal eye development
Child terms with annotated genes: delayed optic fissure closure (5)

Genes whose perturbation gives this phenotype (6):
- Arhgap35 (Rho GTPase activating protein 35): Arhgap35<tm1Jset>/Arhgap35<tm1Jset> PMID:11044403
- Kdm2b (lysine (K)-specific demethylase 2B): Kdm2b<tm1Nobu>/Kdm2b<tm1Nobu> PMID:21220025
- Mitf (melanogenesis associated transcription factor): Mitf<Mi-wh>/Mitf<Mi-wh> PMID:4963367
- Pax2 (paired box 2): Pax2<tm1Pgr>/Pax2<tm1Pgr> PMID:8951055; Pax2<tm1Mbu>/Pax2<tm1Mbu> PMID:10934015
- Pitx2 (paired-like homeodomain transcription factor 2): Pitx2<tm2Sac>/Pitx2<tm2Sac> PMID:10498698
- Tfap2a (transcription factor AP-2, alpha): Tfap2a<tm1Will>/Tfap2a<tm1Will> PMID:9918694

Further genes annotated to more specific terms (3):
- Gdf11 (growth differentiation factor 11)
- Rpl24 (ribosomal protein L24)
- Rps7 (ribosomal protein S7)
